Cell type: Maturation, Eye
Species: Mus musculus
Database: singleCellBase
Papers: A new neutrophil subset promotes CNS neuron survival and axon regeneration
Tissue: Eye

Markers, PMID 33106668 (2):
- S100a8 (S100 calcium binding protein A8 (calgranulin A))
- Cxcr2 (C-X-C motif chemokine receptor 2)
